# lipid homeostasis

Organism: Arabidopsis thaliana
Source: Gene Ontology annotations
Aspect: biological process
Evidence codes: IBA biological aspect of ancestor; IMP mutant phenotype

Any process involved in the maintenance of an internal steady state of lipid within an organism or cell.

Genes annotated directly (6):
- AT3G15380 (Plasma-membrane choline transporter family protein): involved in, IMP PMID:29283991
- AT3G57280 (Transmembrane proteins 14C): acts upstream of or within, IMP PMID:25646734
- AT4G24160 (alpha/beta-Hydrolases superfamily protein): acts upstream of or within, IMP PMID:20876112 | involved in, IBA
- AT5G38360 (alpha/beta-Hydrolases superfamily protein): involved in, IBA
- ATH9 (ABC2 homolog 9): involved in, IBA
- PCC1 (pathogen and circadian controlled 1): involved in, IMP PMID:23833195

Further genes annotated to more specific terms (50):
CYTC-1, CYTC-2, PMI1, CYP708A1, AT1G64680, CYP724A1, AT1G73340, AT3G44970, AT1G01230, CYP90D1, GAI, CYP702A3, DET2, AT3G02610, WSIP2, AT5G42000, AT1G21790, ROT3, AT4G15390, CPD, IDD2, AT3G26040, EMB3006, CYP708A2, BIA1,
CYP702A2, AT5G47980, AT1G24420, CYP87A2, BR6OX2, BAS1, AT1G07380, UGT71C5, AT5G23970, AT5G47950, CYP702A6, MYB118, AT1G68570, MYB115, BRI1, GA2OX8, SMO1-1, CYP702A8, CYP702A5, AT5G16230, AT3G30280, SMO1-2, DWF4, BR6OX1, ACBP1

Identifier: GO:0055088
Parent terms: is a chemical homeostasis
Child terms with annotated genes: brassinosteroid homeostasis (28); gibberellic acid homeostasis (8); fatty acid homeostasis (8); acylglycerol homeostasis (1); phospholipid homeostasis (2); sterol homeostasis (3); intracellular sphingolipid homeostasis (3); abscisic acid homeostasis (3)
